Organism: Candida dubliniensis CD36
Source: Gene Ontology annotations
Aspect: cellular component
Evidence codes: IEA electronic annotation

Genes annotated directly: located in, IEA (15):
ASK1, BMH1, CD36_34770, CDC14, CDC24, CDC5, CDC55, DAD1, DAD2, DAD3, DAD4, DAM1, DUO1, KAR3, KIN3

Further genes annotated to more specific terms (11):
CDC28 CD36_87640 RPN8 CLB4 CDC48 IPL1 MAD2 CD36_10560 CD36_72430 CLB2 CD36_02090

GO term: mitotic spindle
A spindle that forms as part of mitosis. Mitotic and meiotic spindles contain distinctive complements of proteins associated with microtubules.
Identifier: GO:0072686
Parent terms: is a spindle
Child terms with annotated genes: mitotic spindle astral microtubule (2); mitotic spindle pole (1); mitotic spindle midzone (12); mitotic spindle microtubule (3)
